GO term: histone deacetylase activity, NAD-dependent
Species: Candidozyma auris
Database: Gene Ontology annotations
Description: Catalysis of the reaction: N(6)-acetyl-L-lysyl-[histone] + NAD+ + H2O = L-lysyl-[protein] + 2''-O-acetyl-ADP-D-ribose + nicotinamide. This reaction transfers an acetyl group from a histone to NAD, producing nicotinamide.
Identifier: GO:0017136
Synonyms: NAD-dependent histone deacetylase activity; NAD-dependent histone lysine deacetylase activity
Parent terms: is a histone deacetylase activity; is a NAD-dependent protein lysine deacetylase activity
Child terms with annotated genes: histone H3K9 deacetylase activity, NAD-dependent (1); histone H4K16 deacetylase activity, NAD-dependent (1)
Aspect: molecular function
Evidence codes: IEA electronic annotation

Genes annotated directly (1):
- CJI97_002991: enables, IEA

Further genes annotated to more specific terms (1):
B9J08_002917
